Organism: Homo sapiens
Source: miEAA, miRPathDB GO Biological process mature

microRNAs (7):
- hsa-miR-100-5p
- hsa-miR-892b
- hsa-miR-30a-3p
- hsa-miR-27a-3p
- hsa-miR-199a-5p
- hsa-miR-224-5p
- hsa-miR-199b-5p

microRNA set: visual behavior
